SNU119 OVARY TenPx13
Homo sapiens, Enrichr library CCLE Proteomics 2020

Set type: proteins with high abundance in a cell line or tissue by mass spectrometry
Resource: https://portals.broadinstitute.org/ccle

Genes (840):
B4GALT7, TSPYL2, NSD2, KDM4C, GPRIN1, GRK6, MISO1, DDX23, CTDSP2, WDR47, EMC3, KDM5A, ZMYM3, RAPGEF3, POLR3C, ACAP3, MED31, PUS7L, PCDHB13, ZMYND11, CTBP2, MGAT5, BDH1, COX6C, SIAH1,
YIPF2, CLGN, PBX3, ARHGEF37, C1orf159, TEX264, BST2, hCG 1988162, C1D, HBZ, NOTCH2, EXO1, TMEM94, TAF2, EMC7, SVIL, DMAC1, KIF4B, CMTM6, CLP1, PRKCQ, ST7, KLK7, FRG1, SHISA2,
NLRP2, PIK3CA, C6orf89, TMEM177, DDX10, MTFR2, PAQR7, ZFPL1, KLHL7, ATP1B3, ZFYVE9, STRIP1, OTOA, RFT1, LMAN2, TRIM39, ATP13A3, TMX1, KMT5C, TFB2M, USP1, TMCO4, TMEM161A, TIMM9, CNOT6,
PDSS1, KIF4A, HAUS6, CSNK1E, TMEM175, CERS1, GUCD1, METTL16, SERPINI1, SLC25A52, MAEA, IMMP2L, MAP4K5, POLR1E, DHX29, VCY, CDK8, EPC1, TMEM267, SPON1, AGO2, ZNF623, ORC4, MCM5, ATP7B,
NCDN, CCNE1, TRAM1, BNIP1, SLC30A1, STRA6, MED14, INTS4, CHD4, ZNF618, PRIMPOL, PHACTR2, ZHX2, TRRAP, PPFIBP1, DISP2, MTREX, PDGFD, TRPC1, ELK4, TMTC4, LATS1, TESMIN, ZDHHC18, UBE2J2,
PLLP, CRACD, GALNT14, PDE1C, SLC38A1, USP48, ZNF561, MTMR2, ACSL1, PEMT, COXFA4, CDHR2, ZFP62, SELENOT, EXOSC3, INTS7, SLC25A15, ZNF354A, SUV39H1, ARID2, ZBTB5, PHF13, CLK3, LAT, ICMT,
SQLE, TMEM164, SACM1L, SLC39A6, ANO9, ZFAT, PLEKHA4, PAXIP1, MLF2, GTF2IRD1, PPP1R16A, CYP4F12, FKTN, SOD3, MSH2, CYTH1, SLC25A32, ZNF770, POLR1A, DMAP1, MAGI3, ELAVL2, UPK3B, RFX2, SLC9A6,
LAPTM4B, NYNRIN, ZNF812P, DNMT3A, CHD5, PUF60, DIAPH3, CAPN13, CYP4F11, RHPN1, CERCAM, CHCHD7, INTS5, SPCS1, SLF1, SACK1H, DCLRE1B, KRCC1, HMGCR, C19orf47, SPOP, PRKDC, STK36, SIGLEC10, SHKBP1,
UBAC2, DHCR24, INPP5A, ELAVL1, ABCB7, RHOC, TERF1, IL1R1, APEX2, GTF2I, PIP5K1A, KPNA2, IGKC, MCM4, DEMA1, UGT2B11, USP39, SLC35F5, TOE1, SEC11A, MFGE8, TMEM109, TMEM192, SGIP1, TINF2,
FCHSD2, EP400, MTA2, RAB5A, SIN3B, ABHD3, BBOX1, ZNF800, SMIM1, SLC25A30, PIGG, ARHGEF26, CLCN2, DHX30, BCL2L12, CTNNBL1, FANCF, SIPA1L2, ZNF33A, CYP4V2, MPP2, GIMAP1, ZSWIM9, WHR1, RALBP1,
THNSL1, MATN2, DNMT1, MINDY4, UBE4B, SLC29A2, GRAMD2B, VMA21, RMND5A, SPRY1, SMC5, KIRREL1, MUC20, DDX39A, MMGT1, ZBTB40, FUCA2, DERL1, RP2, REPS1, MGAT2, SLC25A3, MED16, RHOA, SDC2,
PET100, ITGB1BP1, LRP6, RAD54B, SLCO2A1, KIF18A, B4GALNT1, EVA1A, KRIT1, OPA1, VPS52, H3C15, DGAT1, JADE3, CCN3, CLCN6, POLD1, EFTUD2, RAB18, SLC44A2, UPK1B, TLE1, RNF130, POLR3B, SOWAHB,
TMPRSS4, ING2, CDH6, ZNF251, CLDN6, VKORC1L1, UTP18, RGL3, HELLS, ZBTB24, IMP4, U2SURP, ADAMTS12, NOP2, MAST3, KDM2B, SNX14, GSTM2, KLHL27, PAQR4, TFRC, SLC39A10, DLX6, KTN1, SOS2,
LAMA3, THEM6, PLA2G2A, RAB29, CDR2L, SLC6A8, SPRYD7, CDK19, SALL2, UTP23, ZDHHC20, ELOVL1, LTBP2, TMEM54, FZD6, RRP36, RBM12B, SEC14L1, CCDC59, HPN, SLC25A33, LRIG2, CGREF1, CLK2, SCAP,
FRRS1, PRDM16, SLC34A2, UTP4, EYA4, KDM8, JPH3, ZDHHC8, ELF2, TMEM39A, KLK10, CSNK1A1, PTP4A2, GPSM2, PLEKHN1, AGMAT, DNAJC30, PAX8, MTX1, DNMT3B, SAMD4B, PTOV1, MYH14, ATAD2, ELFN2,
FYTTD1, ZBTB8A, CX3CL1, OVOL2, SEC22A, CHST7, PRKCE, MICB, PLEKHH3, CDK16, KIAA0040, LRRN1, CHIC2, RSBN1L, SUPT3H, SGCD, TSPAN10, TUBB6, ADGRG2, YJU2B, SLC8A1, TRPM2, HOMER3, AK3, SNRPD1,
KRR1, TNFRSF11B, RHBDL2, UBR5, NSD1, SENP5, YME1L1, TMEM231, HAPLN3, ZNF574, CDKN2AIP, SMARCA4, MEIS1, MT-ATP8, ACADL, TMEM167A, SSB, RET, MAML1, ZNF7, JRK, YIPF6, CFAP58, BRPF3, LARS2,
SEC62, PRPF8, HMGN3, LMAN2L, FHIP1A, TMEM258, ZNF260, WARS2, CTHRC1, CDKAL1, SLIT3, SLC38A9, PLAA, BCORL1, MSH6, CHD3, PRMT6, USP37, PAK4, USP11, POLR1B, GTPBP8, SFXN1, SLC71A2, SMIM7,
PRKD3, CERS6, ZNF496, MED24, FIZ1, SOX17, MRS2, SDC3, PNMA1, SLC25A36, HNRNPH1, KLHL13, VANGL1, FLVCR1, SETD6, KLHL15, TMEM126B, MED23, SINHCAF, ASAP1, TOB1, L2HGDH, BCAM, TMEM70, ITGB8,
CDCA7L, TMEM68, SELENOK, SCRIB, CSPG4, FAM161A, SFTPD, MARK1, PIP4P2, ZNF600, MKLN1, LIG4, KCTD21, SERPING1, ATP12A, GZF1, KLHDC8B, KAT5, HIPK3, ZC3H3, DEDD, KAT14, PIAS3, KAT7, RNF139,
PLEKHG4, LEPROTL1, SNRNP35, PCCB, CDC42EP5, ZDHHC21, VWA8, ABCC5, RAP1A, PIGM, CCNL1, GPX8, RANBP6, DEK, ZNF48, SEMA3F, NEK3, FBXO10, EPB41L4A, CANX, CEPT1, EPHB6, FUT1, TUSC1, PCGF1,
TEAD4, SNX25, ETFBKMT, ERGIC2, REV3L, PTPRJ, ABT1, JAK3, PLCXD3, SFMBT1, RSBN1, LRR1, PCDHB5, SLC39A4, METTL9, SLC5A3, USP51, HENMT1, GSTM4, PRKCI, SIAH2, MPV17L2, DHX35, HOMEZ, ADCK5,
COQ8B, MUM1, CPSF1, ZNF114, LZTR1, PGRMC1, OTULINL, HSF1, ASTE1, CYP4F22, ZNF524, BMPR1A, CCDC77, THUMPD2, SORT1, SLC26A2, ENC1, AURKAIP1, ZNF579, ECT2, MROH1, TBPL1, HGD, ELOVL7, MOSPD3,
MTERF3, ALPL, PRPF39, DHCR7, SLC16A1, ZHX3, ZNF317, SLC2A10, FBXO11, ZNF865, ZNF367, TOP1MT, PARD3B, FIRRM, TPMT, SENP3, TMEM147, PRPF38B, KLK5, ZBTB10, MICOS10, MAB21L4, SLC25A35, CBS, KLHDC10,
TMEM65, EPC2, SUCLA2, FZD2, ATP2B2, KCTD1, MACC1, PRRG1, GPR39, PIGX, TXNDC16, CYP4F3, PARL, SLC25A4, LRRC4B, NCAM1, TMEM201, RPP14, ZFTRAF1, FAM111A, POP1, FAM111B, ZHX1, ERCC3, DET1,
LRRC42, MYL4, EMC6, CLCC1, GNAI1, XDH, ATG14, SLC22A5, SNRNP200, HSD17B1, PELI1, TMEM223, CHD8, SRCAP, NXF1, TFR2, DAAM1, TRPV4, MAGED1, PCDHA13, RDH14, ENTPD3, NFYA, OLFM4, TOP2B,
JRKL, DVL3, UQCR10, YIPF4, SFMBT2, CASKIN1, TMEM185B, ERMP1, RAB4A, PPARG, SPRED2, FOXRED2, RECQL4, TMEM167B, HDIP1, ATP1A1, PGS1, STAU2, UFSP2, TTC13, CGRRF1, SLC52A2, NUDT11, PTGS1, SMIM13,
TPCN2, DHX34, RAB33B, ADGRL1, TMC1, DGKD, TRIM68, TCAIM, LZTS3, CD180, CSTF3, OPHN1, EBAG9, GTF2H4, CDX2, UPK3BL1, CCDC51, DAGLA, MAGED4, CD36, IGF2BP3, ACKR2, ANKRD13C, SLC37A4, NEMP2,
LYPD1, PTGIS, ZDHHC23, ADAMTS1, TOB2, RHOU, AQP5, AGPAT4, XK, SMPD4, KDM1B, TMEM39B, DFFB, MTMR10, PTPRG, MCOLN3, HERPUD1, KCTD13, CES3, DDX49, HSD17B7, CDKN2A, SMARCA1, ZNF22, RANBP9,
SCD5, HM13, ABHD13, HBG2, ATP1A3, TSNARE1, ZNF16, LEF1, TAF1A, N4BP3, ATAD2B, POR, STX5, ATP8B3, SYBU, KLHDC3, VGLL1, RBM34, SIMC1, RMDN2, KDM1A, DDX47, PCDHB8, GNAI3, SLC33A1,
GPAT3, TNFAIP1, SLC35G2, TLE2, PYCR3, IFNAR1, BAZ1B, NSUN4, ZNF771, EFR3B, GLI4, ATP5MF-PTCD1, ZNF816, ADAMTS3, MOCS1, TRPM4, TEAD2, VTCN1, TMEM238, MCU, SPCS3, NR2C1, MAN1A2, DONSON, IGSF9,
INTS2, NSMCE3, ALS2CL, PNMA8A, EGR1, VIRMA, FLNC, FAF2, GRM5, SERPIND1, LCA5, FZR1, ZNF467, MTBP, SLC25A21, CCSER1, TENM3, FMC1, EPPK1, EFR3A, DPY19L4, DCAKD, KAT2B, SRSF12, DRAM2,
HMGA2, P2RY2, CMAS, SMARCA5, GNB1, TMEM260, ACSL6, TTC39C, NR2F6, WNT7A, MOV10, DMKN, SNRPE, ATP1A4, RHPN2, PGAP4, PRRT3, POLR3A, CELSR2, SPRTN, ZMYM4, SCARA3, PLA2G2D, TMCC3, FHIT,
TRO, AMMECR1, MGAT1, TEC, P3H2, METTL4, RFWD3, CRYAB, CCDC18, SMAGP, PAK6, PBX2, PGAP2, PTP4A3, CCNY
